Disease: lung disease
Species: Mus musculus
Database: Alliance of Genome Resources disease annotations
Description: A lower respiratory tract disease in which the function of the lungs is adversely affected by narrowing or blockage of the airways resulting in poor air flow, a loss of elasticity in the lungs that produces a decrease in the total volume of air that the lungs are able to hold, and clotting, scarring, or inflammation of the blood vessels that affect the ability of the lungs to take up oxygen and to release carbon dioxide.
Identifier: DOID:850
Synonyms: LUNG DISEASE, NON-SPECIFIC; lung diseases; Pulmonary Disease; pulmonary diseases
Parent terms: is a lower respiratory tract disease
Child terms with annotated genes: immunodeficiency 107 (1); immunodeficiency 131 (1); lung-brain developmental disorder (1); syndromic microphthalmia 9 (1); respiratory failure (133); pulmonary alveolar microlithiasis (1); pulmonary alveolar proteinosis (18); alveolar echinococcosis (5); paracoccidioidomycosis (8); newborn respiratory distress syndrome (22); alpha 1-antitrypsin deficiency (22); cystic fibrosis (137); cystic echinococcosis (6); acute chest syndrome (14); obstructive lung disease (526); middle lobe syndrome (1); bronchiolitis (61); pulmonary tuberculosis (100); interstitial lung disease (273); lymphangioleiomyomatosis (16); scimitar syndrome (2); pneumonia (116); pulmonary artery disease (25); pulmonary hypertension (273); hepatopulmonary syndrome (9); Lung Agenesis (1); Lung Injury (76); Pulmonary Atelectasis (1); Lung Neoplasms (542); Fungal Lung Diseases (50); Bacterial Lung Diseases (43); pulmonary eosinophilia (12); toxocariasis (1)
Further genes annotated only to more specific terms: 1162
Evidence codes: IEA electronic annotation

Associated genes (216):
- Abca3: implicated via orthology, IEA based on ABCA3 (Hsa)
- Ace: implicated via orthology, IEA based on Ace (Rno)
- Ace2: marker via orthology, IEA based on Ace2 (Rno) | implicated via orthology, IEA based on ACE2 (Hsa)
- Ackr1 (atypical chemokine receptor 1): implicated via orthology, IEA based on ACKR1 (Hsa)
- Actr2: marker via orthology, IEA based on ACTR2 (Hsa)
- Ada: marker via orthology, IEA based on Ada (Rno)
- Adar (adenosine deaminase, RNA-specific): implicated via orthology, IEA based on Adar (Rno)
- Adora1: implicated via orthology, IEA based on Adora1 (Rno)
- Adora2a: implicated via orthology, IEA based on Adora2a (Rno)
- Adra2a: marker via orthology, IEA based on Adra2a (Rno)
- Aff4: marker via orthology, IEA based on Aff4 (Rno)
- Ager: marker via orthology, IEA based on Ager (Rno)
- Akap12 (A kinase anchor protein 12): marker via orthology, IEA based on Akap12 (Rno)
- Akt1: marker via orthology, IEA based on Akt1 (Rno)
- Alb: implicated via orthology, IEA based on Alb (Rno)
- Apex1: marker via orthology, IEA based on Apex1 (Rno)
- Aqp5 (aquaporin 5): marker via orthology, IEA based on Aqp5 (Rno)
- Atp1a2 (ATPase, Na+/K+ transporting, alpha 2 polypeptide): implicated via orthology, IEA based on Atp1a2 (Rno)
- Atrx: marker via orthology, IEA based on ATRX (Hsa)
- Axin2: marker via orthology, IEA based on Axin2 (Rno)
- Bax: marker via orthology, IEA based on Bax (Rno)
- Bcl2 (B cell leukemia/lymphoma 2): marker via orthology, IEA based on Bcl2 (Rno)
- Bdkrb2: implicated via orthology, IEA based on Bdkrb2 (Rno)
- Bid: marker via orthology, IEA based on Bid (Rno)
- C3: marker via orthology, IEA based on C3 (Rno)
- C3ar1: marker via orthology, IEA based on C3ar1 (Rno)
- C5ar1: marker via orthology, IEA based on C5ar1 (Rno)
- Casp12: marker via orthology, IEA based on Casp12 (Rno)
- Casp3: marker via orthology, IEA based on Casp3 (Rno)
- Casp7: implicated via orthology, IEA based on CASP7 (Hsa)
- Casp8: marker via orthology, IEA based on Casp8 (Rno)
- Cat: implicated via orthology, IEA based on CAT (Hsa), Cat (Rno) | marker via orthology, IEA based on Cat (Rno)
- Cav1 (caveolin 1, caveolae protein): marker via orthology, IEA based on Cav1 (Rno)
- Cbx5: implicated via orthology, IEA based on CBX5 (Hsa)
- Cbx7: marker via orthology, IEA based on CBX7 (Hsa)
- Ccl2: marker via orthology, IEA based on Ccl2 (Rno)
- Ccl4: implicated via orthology, IEA based on Ccl4 (Rno)
- Ccl5 (C-C motif chemokine ligand 5): marker via orthology, IEA based on Ccl5 (Rno)
- Ccr2: marker via orthology, IEA based on CCR2 (Hsa) | implicated via orthology, IEA based on CCR2 (Hsa)
- Cd14: marker via orthology, IEA based on Cd14 (Rno)
- Cdh13: implicated via orthology, IEA based on CDH13 (Hsa), Cdh13 (Rno)
- Cdkn2a: implicated via orthology, IEA based on Cdkn2a (Rno)
- Cftr: implicated via orthology, IEA based on CFTR (Hsa)
- Cntn2: marker via orthology, IEA based on CNTN2 (Hsa)
- Col4a3: marker via orthology, IEA based on COL4A3 (Hsa)
- Col5a2: marker via orthology, IEA based on COL5A2 (Hsa)
- Creb5: marker via orthology, IEA based on CREB5 (Hsa)
- Csf3: marker via orthology, IEA based on Csf3 (Rno) | implicated via orthology, IEA based on CSF3 (Hsa)
- Cx3cl1: marker via orthology, IEA based on Cx3cl1 (Rno)
- Cxcl1: marker via orthology, IEA based on Cxcl1 (Rno)
- Cxcl2: marker via orthology, IEA based on Cxcl2 (Rno)
- Cxcl5: implicated via orthology, IEA based on Cxcl6 (Rno)
- Cxcr2: implicated via orthology, IEA based on Cxcr2 (Rno)
- Cyp1a1 (cytochrome P450, family 1, subfamily a, polypeptide 1): implicated via orthology, IEA based on Cyp1a1 (Rno)
- Cyp2b10: marker via orthology, IEA based on Cyp2b1 (Rno)
- Ddit3: marker via orthology, IEA based on Ddit3 (Rno)
- Defb1 (defensin beta 1): marker via orthology, IEA based on DEFB1 (Hsa) | implicated via orthology, IEA based on DEFB1 (Hsa)
- Defb3: marker via orthology, IEA based on DEFB4A (Hsa)
- Defb4 (defensin beta 4): marker via orthology, IEA based on DEFB4A (Hsa)
- Defb5: marker via orthology, IEA based on DEFB4A (Hsa)
- Defb6: marker via orthology, IEA based on DEFB4A (Hsa)
- Defb7: marker via orthology, IEA based on DEFB4A (Hsa)
- Defb8: marker via orthology, IEA based on DEFB4A (Hsa)
- Ednra: implicated via orthology, IEA based on EDNRA (Hsa)
- Egfr: marker via orthology, IEA based on EGFR (Hsa), Egfr (Rno)
- Egr1: marker via orthology, IEA based on Egr1 (Rno)
- Elane: implicated via orthology, IEA based on Elane (Rno)
- Ephx2: implicated via orthology, IEA based on Ephx2 (Rno)
- Erbb2: implicated via orthology, IEA based on Erbb2 (Rno)
- Ercc2: implicated via orthology, IEA based on ERCC2 (Hsa)
- Ercc3: implicated via orthology, IEA based on ERCC3 (Hsa)
- Ercc6: implicated via orthology, IEA based on ERCC6 (Hsa)
- Ern1: marker via orthology, IEA based on Ern1 (Rno)
- Esr2: implicated via orthology, IEA based on Esr2 (Rno)
- Eya1: marker via orthology, IEA based on Eya1 (Rno)
- F2 (coagulation factor II): implicated via orthology, IEA based on F2 (Rno)
- F2rl1 (F2R like trypsin receptor 1): marker via orthology, IEA based on F2rl1 (Rno)
- F3: marker via orthology, IEA based on F3 (Rno)
- Fadd: marker via orthology, IEA based on Fadd (Rno)
- Fas: marker via orthology, IEA based on Fas (Rno)
- Fasl: marker via orthology, IEA based on Faslg (Rno)
- Fcgr1: implicated via orthology, IEA based on Fcgr1a (Rno)
- Fcgr2b: implicated via orthology, IEA based on Fcgr2b (Rno)
- Fcgr3: implicated via orthology, IEA based on Fcgr2a (Rno)
- Fga (fibrinogen alpha chain): marker via orthology, IEA based on Fga (Rno)
- Fgf2: implicated via orthology, IEA based on Fgf2 (Rno)
- Fis1: marker via orthology, IEA based on Fis1 (Rno)
- Flt1: implicated via orthology, IEA based on Flt1 (Rno)
- Fos: marker via orthology, IEA based on Fos (Rno)
- Foxa1: marker via orthology, IEA based on Foxa1 (Rno)
- Gata2: marker via orthology, IEA based on Gata2 (Rno)
- Ggt5: marker via orthology, IEA based on Ggt5 (Rno)
- Gja1: marker via orthology, IEA based on Gja1 (Rno)
- Got1 (glutamic-oxaloacetic transaminase 1, soluble): marker via orthology, IEA based on Got1 (Rno)
- Gpx3: marker via orthology, IEA based on Gpx3 (Rno)
- Gsn: marker via orthology, IEA based on Gsn (Rno)
- Gsr: marker via orthology, IEA based on Gsr (Rno)
- Gstm1: implicated via orthology, IEA based on GSTM1 (Hsa)
- Gstm2: implicated via orthology, IEA based on GSTM1 (Hsa)
- Gstm3: implicated via orthology, IEA based on GSTM1 (Hsa)
- Gstm6 (glutathione S-transferase, mu 6): implicated via orthology, IEA based on GSTM1 (Hsa)
- Gstp1: implicated via orthology, IEA based on GSTP1 (Hsa)
- Gstp2: implicated via orthology, IEA based on GSTP1 (Hsa)
- Gstp3: implicated via orthology, IEA based on GSTP1 (Hsa)
- Gstt1: implicated via orthology, IEA based on GSTT1 (Hsa)
- Hmgb1: marker via orthology, IEA based on Hmgb1 (Rno)
- Hmox1: marker via orthology, IEA based on Hmox1 (Rno)
- Hspa5: marker via orthology, IEA based on Hspa5 (Rno)
- Icam1: marker via orthology, IEA based on Icam1 (Rno)
- Ifng: marker via orthology, IEA based on IFNG (Hsa), Ifng (Rno)
- Igf1: marker via orthology, IEA based on IGF1 (Hsa)
- Igf2: marker via orthology, IEA based on Igf2 (Rno)
- Il10 (interleukin 10): marker via orthology, IEA based on IL10 (Hsa), Il10 (Rno)
- Il12b: marker via orthology, IEA based on Il12b (Rno)
- Il13: marker via orthology, IEA based on IL13 (Hsa), Il13 (Rno)
- Il15 (interleukin 15): marker via orthology, IEA based on IL15 (Hsa)
- Il17a: marker via orthology, IEA based on Il17a (Rno)
- Il17c: marker via orthology, IEA based on Il17c (Rno)
- Il17f: marker via orthology, IEA based on Il17f (Rno)
- Il18: implicated via orthology, IEA based on IL18 (Hsa) | marker via orthology, IEA based on IL18 (Hsa), Il18 (Rno)
- Il18r1: marker via orthology, IEA based on IL18R1 (Hsa)
- Il1a: marker via orthology, IEA based on IL1A (Hsa)
- Il1b: implicated via orthology, IEA based on IL1B (Hsa) | marker via orthology, IEA based on Il1b (Rno)
- Il1rl1: marker via orthology, IEA based on IL1RL1 (Hsa)
- Il1rn: marker via orthology, IEA based on Il1rn (Rno)
- Il2: marker via orthology, IEA based on IL2 (Hsa), Il2 (Rno)
- Il22: implicated via orthology, IEA based on IL22 (Hsa)
- Il22b: implicated via orthology, IEA based on IL22 (Hsa)
- Il4: implicated via orthology, IEA based on Il4 (Rno)
- Il6: marker via orthology, IEA based on IL6 (Hsa), Il6 (Rno); IEA based on Il6 (Rno) | implicated via orthology, IEA based on Il6 (Rno)
- Ins1: implicated via orthology, IEA based on INS (Hsa)
- Ins2: implicated via orthology, IEA based on INS (Hsa)
- Irf1 (interferon regulatory factor 1): marker via orthology, IEA based on Irf1 (Rno)
- Itgb2: implicated via orthology, IEA based on Itgb2 (Rno)
- Kdr (kinase insert domain protein receptor): marker via orthology, IEA based on Kdr (Rno)
- Lbp (lipopolysaccharide binding protein): implicated via orthology, IEA based on LBP (Hsa)
- Ltf: marker via orthology, IEA based on LTF (Hsa)
- Ly96: implicated via orthology, IEA based on Ly96 (Rno)
- Map2k3: marker via orthology, IEA based on MAP2K3 (Hsa)
- Map3k5: marker via orthology, IEA based on Map3k5 (Rno)
- Mefv: implicated via orthology, IEA based on MEFV (Hsa)
- Mfn1: marker via orthology, IEA based on Mfn1 (Rno)
- Mfn2: marker via orthology, IEA based on Mfn2 (Rno)
- Mif: implicated via orthology, IEA based on MIF (Hsa), Mif (Rno) | marker via orthology, IEA based on MIF (Hsa)
- Mill1: marker via orthology, IEA based on Mill1 (Rno)
- Mmp1a: implicated via orthology, IEA based on MMP1 (Hsa)
- Mmp1b: implicated via orthology, IEA based on MMP1 (Hsa)
- Mmp2: marker via orthology, IEA based on Mmp2 (Rno)
- Mmp7: marker via orthology, IEA based on MMP7 (Hsa), Mmp7 (Rno)
- Mmp9: implicated via orthology, IEA based on Mmp9 (Rno) | marker via orthology, IEA based on MMP9 (Hsa), Mmp9 (Rno)
- Mpo: implicated via orthology, IEA based on MPO (Hsa)
- mt-Co2: marker via orthology, IEA based on Mt-co2 (Rno)
- Mtor: implicated via orthology, IEA based on MTOR (Hsa)
- Muc1: marker via orthology, IEA based on MUC1 (Hsa)
- Mul1: marker via orthology, IEA based on Mul1 (Rno)
- Myc: marker via orthology, IEA based on Myc (Rno)
- Mylk: implicated via orthology, IEA based on MYLK (Hsa)
- Nat1: implicated via orthology, IEA based on NAT1 (Hsa); IEA based on NAT2 (Hsa)
- Nat2: implicated via orthology, IEA based on NAT2 (Hsa); IEA based on NAT1 (Hsa)
- Nat3 (N-acetyltransferase 3): implicated via orthology, IEA based on NAT1 (Hsa); IEA based on NAT2 (Hsa)
- Nfkbia: marker via orthology, IEA based on Nfkbia (Rno)
- Nod2: implicated via orthology, IEA based on Nod2 (Rno)
- Nos2: marker via orthology, IEA based on Nos2 (Rno)
- Nos3: marker via orthology, IEA based on Nos3 (Rno)
- Nppa: implicated via orthology, IEA based on NPPA (Hsa)
- Nqo1 (NAD(P)H dehydrogenase, quinone 1): marker via orthology, IEA based on Nqo1 (Rno) | implicated via orthology, IEA based on NQO1 (Hsa); IEA based on NQO1 (Hsa), Nqo1 (Rno)
- Nr3c1: marker via orthology, IEA based on Nr3c1 (Rno) | implicated via orthology, IEA based on NR3C1 (Hsa)
- Nscme3l: implicated via orthology, IEA based on NSMCE3 (Hsa)
- Nsmce3: implicated via orthology, IEA based on NSMCE3 (Hsa)
- Opa1: marker via orthology, IEA based on Opa1 (Rno)
- P2ry12 (purinergic receptor P2Y, G-protein coupled 12): implicated via orthology, IEA based on P2ry12 (Rno)
- Pak1: implicated via orthology, IEA based on Pak1 (Rno)
- Pawr: marker via orthology, IEA based on Pawr (Rno)
- Pdgfb: marker via orthology, IEA based on Pdgfb (Rno)
- Pecam1: marker via orthology, IEA based on Pecam1 (Rno)
- Pla2g2a: marker via orthology, IEA based on Pla2g2a (Rno)
- Plau: marker via orthology, IEA based on Plau (Rno); IEA based on PLAU (Hsa)
- Pparg (peroxisome proliferator activated receptor gamma): marker via orthology, IEA based on Pparg (Rno)
- Ppp1r9b: marker via orthology, IEA based on PPP1R9B (Hsa)
- Proc: implicated via orthology, IEA based on PROC (Hsa)
- Procr: marker via orthology, IEA based on Procr (Rno)
- Ptch1: marker via orthology, IEA based on Ptch1 (Rno)
- Ptgs2: marker via orthology, IEA based on Ptgs2 (Rno)
- Ptprb: marker via orthology, IEA based on PTPRB (Hsa)
- Rnase2a: marker via orthology, IEA based on Rnase3 (Rno)
- Scgb1a1: marker via orthology, IEA based on Scgb1a1 (Rno)
- Scgb3a2: marker via orthology, IEA based on SCGB3A2 (Hsa)
- Scnn1a: marker via orthology, IEA based on Scnn1a (Rno)
- Scnn1b: marker via orthology, IEA based on Scnn1b (Rno)
- Scnn1g: marker via orthology, IEA based on Scnn1g (Rno)
- Sele: marker via orthology, IEA based on Sele (Rno)
- Selp (selectin, platelet): marker via orthology, IEA based on Selp (Rno)
- Serpinc1: implicated via orthology, IEA based on SERPINC1 (Hsa)
- Serpine1: marker via orthology, IEA based on SERPINE1 (Hsa), Serpine1 (Rno); IEA based on SERPINE1 (Hsa) | implicated via orthology, IEA based on Serpine1 (Rno)
- Serping1: implicated via orthology, IEA based on SERPING1 (Hsa)
- Sftpa1: marker via orthology, IEA based on SFTPA1 (Hsa), Sftpa1 (Rno) | implicated via orthology, IEA based on SFTPA1 (Hsa)
- Sftpb: marker via orthology, IEA based on SFTPB (Hsa), Sftpb (Rno)
- Sftpc: implicated via orthology, IEA based on SFTPC (Hsa)
- Sftpd: implicated via orthology, IEA based on SFTPD (Hsa) | marker via orthology, IEA based on Sftpd (Rno); IEA based on SFTPD (Hsa)
- Shh: marker via orthology, IEA based on Shh (Rno)
- Six1: marker via orthology, IEA based on SIX1 (Hsa), Six1 (Rno)
- Tacr1: implicated via orthology, IEA based on Tacr1 (Rno)
- Tgfb1: implicated via orthology, IEA based on TGFB1 (Hsa) | marker via orthology, IEA based on Tgfb1 (Rno)
- Thbd: marker via orthology, IEA based on Thbd (Rno) | implicated via orthology, IEA based on THBD (Hsa)
- Timp2 (tissue inhibitor of metalloproteinase 2): implicated via orthology, IEA based on Timp2 (Rno)
- Tlr2: marker via orthology, IEA based on Tlr2 (Rno) | implicated via orthology, IEA based on TLR2 (Hsa), Tlr2 (Rno)
- Tlr4: implicated via orthology, IEA based on Tlr4 (Rno)
- Tlr9: marker via orthology, IEA based on TLR9 (Hsa)
- Tnf: marker via orthology, IEA based on TNF (Hsa), Tnf (Rno) | implicated via orthology, IEA based on Tnf (Rno)
- Trem1: implicated via orthology, IEA based on Trem1 (Rno)
- Trp53: implicated via orthology, IEA based on Tp53 (Rno)
- Trpa1: implicated via orthology, IEA based on Trpa1 (Rno)
- Vcam1: marker via orthology, IEA based on Vcam1 (Rno)
- Vegfa: marker via orthology, IEA based on Vegfa (Rno)
- Vip: implicated via orthology, IEA based on Vip (Rno)
- Xdh: marker via orthology, IEA based on Xdh (Rno)
